# positive regulation of receptor signaling pathway via STAT

Organism: Canis lupus familiaris
Source: Gene Ontology annotations
Aspect: biological process
Evidence codes: IEA electronic annotation; ISS sequence or structural similarity

Any process that activates or increases the frequency, rate or extent of receptor signaling pathway via STAT.

Genes annotated directly (1):
- IL6 (interleukin 6): involved in, ISS

Genes annotated directly: involved in, IEA (7):
CRLF2, IL7R, LIF, MGAT5, NLK, NMI, TGFB1

Further genes annotated to more specific terms (18):
- IL10RB (interleukin 10 receptor subunit beta)
- EP300 (E1A binding protein p300)
- KIT (KIT proto-oncogene, receptor tyrosine kinase)
- IL10RA (interleukin 10 receptor subunit alpha)
- IL26 (interleukin 26)
- PRL (prolactin)
- USP1 (ubiquitin specific peptidase 1)
- IL5 (interleukin 5)
- NOTCH1 (notch receptor 1)
- CSF2RA (colony stimulating factor 2 receptor subunit alpha)
- ERBB4 (erb-b2 receptor tyrosine kinase 4)
- LEP (leptin)
- GHR (growth hormone receptor)
- CAMK2A (calcium/calmodulin dependent protein kinase II alpha)
- HES5 (hes family bHLH transcription factor 5)
- GH1 (growth hormone 1)
- IL10 (interleukin 10)
- LOC100686341 (granulocyte-macrophage colony-stimulating factor receptor subunit alpha-like)

Identifier: GO:1904894
Synonyms: positive regulation of kinase activated-STAT cascade; positive regulation of kinase-STAT cascade; positive regulation of STAT signalling pathway; up regulation of kinase activated-STAT cascade; up regulation of kinase-STAT cascade; up regulation of STAT cascade
Parent terms: is a positive regulation of signal transduction; is a regulation of receptor signaling pathway via STAT
Regulates: positively regulates cell surface receptor signaling pathway via STAT
Child terms with annotated genes: positive regulation of receptor signaling pathway via JAK-STAT (20)
